Organism: Homo sapiens
Source: Harmonizome dataset MotifMap Predicted Transcription Factor Targets
Set type: transcription factor
Association: target gene-transcription factor associations predicted using known transcription factor binding site motifs
Measurement: association by computational motif search

Genes (91):
RELT, PLPPR1, IGF1, ESRRA, USP37, PLCG2, ARHGAP45, CDK16, CDH11, SYNGR4, RREB1, TBC1D22A, SEPTIN1, GBF1, RTP3, SNORA37, MAN2A2, RBMX, MYO1C, ZBTB40, LRP1, MTUS2, MIR130B, ATOSB, ACBD4,
DNAI1, BCAM, PDE4A, ETFDH, APOC3, MYBPH, TPM2, EPHB6, FDX2, WDR7, C19orf73, BMP8A, LTBR, LY6G5B, PHACTR2, MIR3193, VARS1, SLC25A25, GRIA4, FGF14-AS2, MRPL4, ANKRD13B, POU5F1, SYT14, PAK4,
PAX7, FAM170A, MIR5193, BRPF3, EML2, OVOL1, CCDC102A, NOP2, SPEG, PPARA, PPP1R12B, GOLGA4, MDK, PPM1G, PRKACA, STK11, LGALS2, REST, SHFL, PDZK1, DDX41, CORO1A, PRKCD, DNASE1L2, KLF15,
RAB11FIP4, L1CAM, ADAMTS19, XKR7, SEC24C, NR2E1, AGPS, NR2F2, PRDM1, SLC25A34, NOL7, SIRT2, ACP4, SKIC2, BANF2, HSD17B8

Gene set: PPAR direct repeat 1
